Organism: Mus musculus
Source: CellMarker 2.0
Tissue: Neural tube
Condition: Medulloblastoma

Marker genes (2):
- Aif1 (allograft inflammatory factor 1): experiment (PMID 34210306)
- Cd68 (CD68 antigen): experiment (PMID 34210306)

Cell type: Microglial cell, Neural tube, Medulloblastoma
Cell Ontology: CL:0000129
Papers: Single-cell spatial transcriptomic analysis reveals common and divergent features of developing postnatal granule cerebellar cells and medulloblastoma. BMC biology 2021 (PMID 34210306)
